# regulation of catabolic process

Organism: Homo sapiens
Source: Harmonizome dataset GO Biological Process Annotations 2025
Set type: biological process
Association: gene-biological process associations from curated gene annotations
Measurement: association by literature curation

Any process that modulates the frequency, rate, or extent of the chemical reactions and pathways resulting in the breakdown of substances. (Gene Ontology, GO_0009894)

Genes (82):
ABL1, ABL2, ACER2, ATM, BECN1, BOK, C9orf72, CENATAC, CHEK2, CHMP6, CISD2, DAPK1, DAPK2, DAPK3, DCAF12, DDIT3, DEPP1, DRAM1, DRAM2, EP300, FAF1, FBXL2, FURIN, GLMN, GPR137,
GPR137B, HDAC6, HGS, HSPB1, IFI16, ITGB1, ITPR1, KAT8, KEAP1, LAMP3, LATS1, LRRK2, MAPK15, MAPT, MDM2, MTCL2, NUB1, NUPR1, OSBPL7, PIK3C3, PIK3R2, PIK3R4, PIP4K2A, PIP4K2B, PIP4K2C,
PRKN, PTK2B, RAB39B, RAB8A, RARRES2, RMC1, RPTOR, SACK1D, SCARB2, SFTPA2, SIRT6, SLC25A21, SMCR8, SNF8, TMEM9, TPCN2, TRIB3, UBE3A, ULK1, ULK2, ULK3, USP13, USP32, USP33, UVRAG,
VPS29, WAC, WDR24, WDR41, WDR91, ZDHHC2, ZDHHC7

Link: http://amigo.geneontology.org/amigo/term/GO:0009894
